Organism: Homo sapiens
Source: Enrichr library Rummagene transcription factors
Set type: gene sets mined from supplementary tables of open-access papers
Resource: https://rummagene.com/

Genes (27):
- ABCG5 (ATP binding cassette subfamily G member 5)
- ACOX1 (acyl-CoA oxidase 1)
- ACOX2 (acyl-CoA oxidase 2)
- ACSBG2 (acyl-CoA synthetase bubblegum family member 2)
- ACSL1 (acyl-CoA synthetase long chain family member 1)
- ALAS1 (5'-aminolevulinate synthase 1)
- ALDH18A1 (aldehyde dehydrogenase 18 family member A1)
- ALDH7A1 (aldehyde dehydrogenase 7 family member A1)
- ALDH9A1 (aldehyde dehydrogenase 9 family member A1)
- CYP3A43 (cytochrome P450 family 3 subfamily A member 43)
- CYP3A5 (cytochrome P450 family 3 subfamily A member 5)
- FABP7 (fatty acid binding protein 7)
- FMO4 (flavin containing dimethylaniline monoxygenase 4)
- GSTA1 (glutathione S-transferase alpha 1)
- GSTA2 (glutathione S-transferase alpha 2)
- GSTA3 (glutathione S-transferase alpha 3)
- GSTA5 (glutathione S-transferase alpha 5)
- GSTK1 (glutathione S-transferase kappa 1)
- GSTO1 (glutathione S-transferase omega 1)
- HMGCS1 (3-hydroxy-3-methylglutaryl-CoA synthase 1)
- IL1R1 (interleukin 1 receptor type 1)
- IL1RAP (interleukin 1 receptor accessory protein)
- JUN (Jun proto-oncogene, AP-1 transcription factor subunit)
- MGST1 (microsomal glutathione S-transferase 1)
- MGST3 (microsomal glutathione S-transferase 3)
- PAPSS2 (3'-phosphoadenosine 5'-phosphosulfate synthase 2)
- SCARB1 (scavenger receptor class B member 1)

Gene list: PMC6995218-12864 2020 6525 MOESM4 ESM.xlsx-LPS-IL1 Inhibition RXR Function-Symbol IRF6
Study: PMC6995218
